Secondary pulmonary hypertension
Homo sapiens, Enrichr library DisGeNET

Set type: genes associated with a disease
Resource: https://www.disgenet.org

Genes (11):
- SFTPA2 (surfactant protein A2)
- SAI1 (suppression of anchorage independence 1)
- NES (nestin)
- TGFB1 (transforming growth factor beta 1)
- SFTPB (surfactant protein B)
- TRPC3 (transient receptor potential cation channel subfamily C member 3)
- CDKN2A (cyclin dependent kinase inhibitor 2A)
- S100A4 (S100 calcium binding protein A4)
- SFTPA1 (surfactant protein A1)
- AR (androgen receptor)
- BMP7 (bone morphogenetic protein 7)
